GO term: regulation of autophagy
Species: Candidozyma auris
Database: Gene Ontology annotations
Description: Any process that modulates the frequency, rate or extent of autophagy. Autophagy is the process in which cells digest parts of their own cytoplasm.
Identifier: GO:0010506
Parent terms: is a regulation of catabolic process
Regulates: regulates autophagy
Child terms with annotated genes: negative regulation of autophagy (1); positive regulation of autophagy (5); regulation of macroautophagy (2)
Aspect: biological process
Evidence codes: IEA electronic annotation

Genes annotated directly (1):
- B9J08_003355: acts upstream of or within, IEA

Further genes annotated to more specific terms (6):
- B9J08_001138
- B9J08_001611
- B9J08_003589
- B9J08_005412
- B9J08_005458
- CJI97_002104
